# LAUROGUADINE

Organism: Homo sapiens
Source: Probes & Drugs

Targets (28):
- RPS6KA3 (ribosomal protein S6 kinase A3): biochemical pActivity 5.4
- CAMK1 (calcium/calmodulin dependent protein kinase I): biochemical pActivity 5.4
- JAK2 (Janus kinase 2): biochemical pActivity 6.0
- ERBB4 (erb-b2 receptor tyrosine kinase 4): biochemical pActivity 5.8
- DAPK3 (death associated protein kinase 3): biochemical pActivity 6.5
- CDC42BPA (CDC42 binding protein kinase alpha): biochemical pActivity 5.6
- LIMK1 (LIM domain kinase 1): biochemical pActivity 5.7
- ROCK1 (Rho associated coiled-coil containing protein kinase 1): biochemical pActivity 5.6
- MAPKAPK2 (MAPK activated protein kinase 2): biochemical pActivity 5.4
- RPS6KB1 (ribosomal protein S6 kinase B1): biochemical pActivity 5.9
- AKT1 (AKT serine/threonine kinase 1): biochemical pActivity 5.4
- PRKD2 (protein kinase D2): biochemical pActivity 5.3
- MAPKAPK3 (MAPK activated protein kinase 3): biochemical pActivity 5.8
- IRAK4 (interleukin 1 receptor associated kinase 4): biochemical pActivity 5.4
- PRKCZ (protein kinase C zeta): biochemical pActivity 5.9
- NTRK2 (neurotrophic receptor tyrosine kinase 2): biochemical pActivity 5.7
- STK3 (serine/threonine kinase 3): biochemical pActivity 5.4
- CDK2 (cyclin dependent kinase 2): biochemical pActivity 5.3
- JAK3 (Janus kinase 3): biochemical pActivity 6.1
- CDK1 (cyclin dependent kinase 1): biochemical pActivity 5.4
- PRKCD (protein kinase C delta): biochemical pActivity 6.2
- AKT2 (AKT serine/threonine kinase 2): biochemical pActivity 5.2
- PRKCG (protein kinase C gamma): biochemical pActivity 5.6
- CHUK (component of inhibitor of nuclear factor kappa B kinase complex): biochemical pActivity 5.9
- BLK (BLK proto-oncogene, Src family tyrosine kinase): biochemical pActivity 6.0
- PAK1 (p21 (RAC1) activated kinase 1): biochemical pActivity 5.9
- ROCK2 (Rho associated coiled-coil containing protein kinase 2): biochemical pActivity 5.5
- PIM1 (Pim-1 proto-oncogene, serine/threonine kinase): biochemical pActivity 5.9
